aspirin-triggered lipoxin biosynthesis
Homo sapiens, HumanCyc, ConsensusPathDB

Genes (2):
ALOX5, PTGS2
